Organism: Homo sapiens
Source: miEAA, GO Annotations indirect mature

microRNAs (23):
hsa-miR-1283, hsa-miR-148b-3p, hsa-miR-150-5p, hsa-miR-18a-5p, hsa-miR-18b-5p, hsa-miR-218-5p, hsa-miR-3159, hsa-miR-331-5p, hsa-miR-3618, hsa-miR-4438, hsa-miR-4517, hsa-miR-455-5p, hsa-miR-4678, hsa-miR-4720-3p, hsa-miR-4735-3p, hsa-miR-4761-5p, hsa-miR-4804-3p, hsa-miR-619-5p, hsa-miR-636, hsa-miR-6504-3p, hsa-miR-6778-3p, hsa-miR-6814-5p, hsa-miR-7151-3p

microRNA set: Kupffer's vesicle development (GO:0070121)
